# tpi1

Organism: Homo sapiens
Source: Harmonizome dataset GeneRIF Biological Term Annotations
Set type: biological term
Association: gene-biological term associations from literature-supported statements describing functions of genes
Measurement: association by literature curation

triosephosphate isomerase 1. This gene encodes an enzyme, consisting of two identical proteins, which catalyzes the isomerization of glyceraldehydes 3-phosphate (G3P) and dihydroxy-acetone phosphate (DHAP) in glycolysis and gluconeogenesis. Mutations in this gene are associated with triosephosphate isomerase deficiency. Pseudogenes have been identified on chromosomes 1, 4, 6 and 7. Alternative splicing results in multiple transcript variants. [provided by RefSeq, Apr 2009] (NCBI Entrez Gene Database, 7167)

Genes (2):
TPI1, CKB
